Organism: Saccharomyces cerevisiae S288C
Source: Saccharomyces Genome Database phenotype annotations

Genes whose perturbation gives this phenotype (126):
- ADD37 (Add37p): null, competitive growth, increased sensitivity observed by fitness profiling of the pooled systematic deletion collection; lo PMID:33468481
- AEP1 (Aep1p): null, competitive growth, increased sensitivity observed by fitness profiling of the pooled systematic deletion collection; lo PMID:33468481
- AEP2 (Aep2p): null, competitive growth, increased sensitivity observed by fitness profiling of the pooled systematic deletion collection; lo PMID:33468481
- AEP3 (Aep3p): null, competitive growth, increased sensitivity observed by fitness profiling of the pooled systematic deletion collection; lo PMID:33468481
- ATG20 (Atg20p): null, competitive growth, increased sensitivity observed by fitness profiling of the pooled systematic deletion collection; lo PMID:33468481
- ATP4 (F1F0 ATP synthase subunit 4): null, competitive growth, increased sensitivity observed by fitness profiling of the pooled systematic deletion collection; lo PMID:33468481
- AVL9 (Avl9p): null, competitive growth, increased sensitivity observed by fitness profiling of the pooled systematic deletion collection; lo PMID:33468481
- AYR1 (acylglycerone-phosphate reductase): null, homozygous diploid, 9h exposure PMID:37391155
- CAT5 (putative monooxygenase CAT5): null, competitive growth, increased sensitivity observed by fitness profiling of the pooled systematic deletion collection; lo PMID:33468481
- COQ1 (trans-hexaprenyltranstransferase): null, competitive growth, increased sensitivity observed by fitness profiling of the pooled systematic deletion collection; lo PMID:33468481
- COQ2 (4-hydroxybenzoate octaprenyltransferase): null, competitive growth, increased sensitivity observed by fitness profiling of the pooled systematic deletion collection; lo PMID:33468481
- COX16 (Cox16p): null, competitive growth, increased sensitivity observed by fitness profiling of the pooled systematic deletion collection; lo PMID:33468481
- COX17 (copper metallochaperone COX17): null, competitive growth, increased sensitivity observed by fitness profiling of the pooled systematic deletion collection; lo PMID:33468481
- COX19 (Cox19p): null, competitive growth, increased sensitivity observed by fitness profiling of the pooled systematic deletion collection; lo PMID:33468481
- COX7 (cytochrome c oxidase subunit VII): null, competitive growth, increased sensitivity observed by fitness profiling of the pooled systematic deletion collection; lo PMID:33468481
- CPT1 (diacylglycerol cholinephosphotransferase): null, homozygous diploid, 9h exposure PMID:37391155
- DSS1 (exoribonuclease II): null, heterozygous diploid, systematic mutation set PMID:24360837; null, competitive growth, increased sensitivity observed by fitness profiling of the pooled systematic deletion collection; lo PMID:33468481
- EKI1 (bifunctional choline kinase/ethanolamine kinase EKI1): null, homozygous diploid, 9h exposure PMID:37391155
- EUG1 (protein disulfide isomerase EUG1): null, competitive growth, increased sensitivity observed by fitness profiling of the pooled systematic deletion collection; lo PMID:33468481
- EXO1 (Rad2 family nuclease EXO1): null, competitive growth, increased sensitivity observed by fitness profiling of the pooled systematic deletion collection; lo PMID:33468481
- FZO1 (mitofusin): null, competitive growth, increased sensitivity observed by fitness profiling of the pooled systematic deletion collection; lo PMID:33468481
- GEP3 (Gep3p): null, competitive growth, increased sensitivity observed by fitness profiling of the pooled systematic deletion collection; lo PMID:33468481
- GIN4 (protein kinase GIN4): null, competitive growth, increased sensitivity observed by fitness profiling of the pooled systematic deletion collection; lo PMID:33468481
- GLO3 (ADP-ribosylation factor GTPase-activating protein): null, competitive growth, increased sensitivity observed by fitness profiling of the pooled systematic deletion collection; lo PMID:33468481
- GTF1 (glutamyl-tRNA(Gln) amidotransferase subunit F): null, homozygous diploid, systematic mutation set PMID:24360837; null, competitive growth, increased sensitivity observed by fitness profiling of the pooled systematic deletion collection; lo PMID:33468481
- HDA2 (Hda2p): null, competitive growth, increased sensitivity observed by fitness profiling of the pooled systematic deletion collection; lo PMID:33468481
- HER2 (glutamyl-tRNA(Gln) amidotransferase subunit HER2): null, competitive growth, increased sensitivity observed by fitness profiling of the pooled systematic deletion collection; lo PMID:33468481
- HMI1 (ATP-dependent 3'-5' DNA helicase): null, competitive growth, increased sensitivity observed by fitness profiling of the pooled systematic deletion collection; lo PMID:33468481
- HTB2 (histone H2B): null, competitive growth, increased sensitivity observed by fitness profiling of the pooled systematic deletion collection; lo PMID:33468481
- IMG1 (mitochondrial 54S ribosomal protein bL19m IMG1): null, competitive growth, increased sensitivity observed by fitness profiling of the pooled systematic deletion collection; lo PMID:33468481
- ISM1 (isoleucine--tRNA ligase ISM1): null, competitive growth, increased sensitivity observed by fitness profiling of the pooled systematic deletion collection; lo PMID:33468481
- KNH1 (Knh1p): null, competitive growth, increased sensitivity observed by fitness profiling of the pooled systematic deletion collection; lo PMID:33468481
- LAF1 (Laf1p): null, homozygous diploid, systematic mutation set PMID:24360837
- LCB5 (sphinganine kinase LCB5): null, competitive growth, increased sensitivity observed by fitness profiling of the pooled systematic deletion collection; lo PMID:33468481
- LRO1 (phospholipid:diacylglycerol acyltransferase): null, homozygous diploid, systematic mutation set PMID:24360837; null, competitive growth, increased sensitivity observed by fitness profiling of the pooled systematic deletion collection; lo PMID:33468481
- MEF1 (Mef1p): null, competitive growth, increased sensitivity observed by fitness profiling of the pooled systematic deletion collection; lo PMID:33468481
- MGM101 (Mgm101p): null, competitive growth, increased sensitivity observed by fitness profiling of the pooled systematic deletion collection; lo PMID:33468481
- MHR1 (mitochondrial 54S ribosomal protein mL67 MHR1): null, competitive growth, increased sensitivity observed by fitness profiling of the pooled systematic deletion collection; lo PMID:33468481
- MRH4 (ATP-dependent RNA helicase): null, competitive growth, increased sensitivity observed by fitness profiling of the pooled systematic deletion collection; lo PMID:33468481
- MRM1 (Mrm1p): null, competitive growth, increased sensitivity observed by fitness profiling of the pooled systematic deletion collection; lo PMID:33468481
- MRP10 (mitochondrial 37S ribosomal protein mS37 MRP10): null, competitive growth, increased sensitivity observed by fitness profiling of the pooled systematic deletion collection; lo PMID:33468481
- MRP2 (mitochondrial 37S ribosomal protein uS14m MRP2): null, competitive growth, increased sensitivity observed by fitness profiling of the pooled systematic deletion collection; lo PMID:33468481
- MRP20 (mitochondrial 54S ribosomal protein uL23m MRP20): null, competitive growth, increased sensitivity observed by fitness profiling of the pooled systematic deletion collection; lo PMID:33468481
- MRP21 (mitochondrial 37S ribosomal protein bS21m MRP21): null, competitive growth, increased sensitivity observed by fitness profiling of the pooled systematic deletion collection; lo PMID:33468481
- MRP51 (mitochondrial 37S ribosomal protein bS1m MRP51): null, competitive growth, increased sensitivity observed by fitness profiling of the pooled systematic deletion collection; lo PMID:33468481
- MRPL13 (mitochondrial 54S ribosomal protein mL50 MRPL13): null, competitive growth, increased sensitivity observed by fitness profiling of the pooled systematic deletion collection; lo PMID:33468481
- MRPL15 (mitochondrial 54S ribosomal protein mL57 MRPL15): null, competitive growth, increased sensitivity observed by fitness profiling of the pooled systematic deletion collection; lo PMID:33468481
- MRPL17 (mitochondrial 54S ribosomal protein mL46 MRPL17): null, competitive growth, increased sensitivity observed by fitness profiling of the pooled systematic deletion collection; lo PMID:33468481
- MRPL19 (mitochondrial 54S ribosomal protein uL11m MRPL19): null, heterozygous diploid, systematic mutation set PMID:24360837
- MRPL20 (mitochondrial 54S ribosomal protein mL58 MRPL20): null, competitive growth, increased sensitivity observed by fitness profiling of the pooled systematic deletion collection; lo PMID:33468481
- MRPL22 (mitochondrial 54S ribosomal protein uL22m MRPL22): null, competitive growth, increased sensitivity observed by fitness profiling of the pooled systematic deletion collection; lo PMID:33468481
- MRPL24 (mitochondrial 54S ribosomal protein bL28m MRPL24): null, competitive growth, increased sensitivity observed by fitness profiling of the pooled systematic deletion collection; lo PMID:33468481
- MRPL25 (mitochondrial 54S ribosomal protein mL59 MRPL25): null, competitive growth, increased sensitivity observed by fitness profiling of the pooled systematic deletion collection; lo PMID:33468481
- MRPL32 (mitochondrial 54S ribosomal protein bL32m MRPL32): null, competitive growth, increased sensitivity observed by fitness profiling of the pooled systematic deletion collection; lo PMID:33468481
- MRPL37 (mitochondrial 54S ribosomal protein mL54 MRPL37): null, homozygous diploid, systematic mutation set PMID:24360837; null, competitive growth, increased sensitivity observed by fitness profiling of the pooled systematic deletion collection; lo PMID:33468481
- MRPL4 (mitochondrial 54S ribosomal protein uL29m MRPL4): null, competitive growth, increased sensitivity observed by fitness profiling of the pooled systematic deletion collection; lo PMID:33468481
- MRPL40 (mitochondrial 54S ribosomal protein uL24m MRPL40): null, competitive growth, increased sensitivity observed by fitness profiling of the pooled systematic deletion collection; lo PMID:33468481
- MRPL49 (mitochondrial 54S ribosomal protein bL21m MRPL49): null, competitive growth, increased sensitivity observed by fitness profiling of the pooled systematic deletion collection; lo PMID:33468481
- MRPL51 (mitochondrial 54S ribosomal protein mL43 MRPL51): null, competitive growth, increased sensitivity observed by fitness profiling of the pooled systematic deletion collection; lo PMID:33468481
- MRPL6 (mitochondrial 54S ribosomal protein uL6m MRPL6): null, competitive growth, increased sensitivity observed by fitness profiling of the pooled systematic deletion collection; lo PMID:33468481
- MRPL8 (mitochondrial 54S ribosomal protein bL17m MRPL8): null, competitive growth, increased sensitivity observed by fitness profiling of the pooled systematic deletion collection; lo PMID:33468481
- MRPL9 (mitochondrial 54S ribosomal protein uL3m MRPL9): null, competitive growth, increased sensitivity observed by fitness profiling of the pooled systematic deletion collection; lo PMID:33468481
- MRPS28 (mitochondrial 37S ribosomal protein uS15m MRPS28): null, competitive growth, increased sensitivity observed by fitness profiling of the pooled systematic deletion collection; lo PMID:33468481
- MRPS35 (mitochondrial 37S ribosomal protein mS45 MRPS35): null, heterozygous diploid, systematic mutation set PMID:24360837; null, homozygous diploid, systematic mutation set PMID:24360837
- MRPS5 (mitochondrial 37S ribosomal protein uS5m MRPS5): null, heterozygous diploid, systematic mutation set PMID:24360837; null, competitive growth, increased sensitivity observed by fitness profiling of the pooled systematic deletion collection; lo PMID:33468481
- MRPS8 (mitochondrial 37S ribosomal protein uS8m MRPS8): null, competitive growth, increased sensitivity observed by fitness profiling of the pooled systematic deletion collection; lo PMID:33468481
- MRS1 (Mrs1p): null, competitive growth, increased sensitivity observed by fitness profiling of the pooled systematic deletion collection; lo PMID:33468481
- MRX14 (mitochondrial 54S ribosomal protein bL34m MRX14): null, competitive growth, increased sensitivity observed by fitness profiling of the pooled systematic deletion collection; lo PMID:33468481
- MSE1 (glutamate--tRNA ligase MSE1): null, competitive growth, increased sensitivity observed by fitness profiling of the pooled systematic deletion collection; lo PMID:33468481
- MSF1 (phenylalanine--tRNA ligase): null, competitive growth, increased sensitivity observed by fitness profiling of the pooled systematic deletion collection; lo PMID:33468481
- MSH1 (mismatch repair ATPase MSH1): null, competitive growth, increased sensitivity observed by fitness profiling of the pooled systematic deletion collection; lo PMID:33468481
- MSK1 (lysine--tRNA ligase MSK1): null, competitive growth, increased sensitivity observed by fitness profiling of the pooled systematic deletion collection; lo PMID:33468481
- MSM1 (methionine--tRNA ligase MSM1): null, competitive growth, increased sensitivity observed by fitness profiling of the pooled systematic deletion collection; lo PMID:33468481
- MSS116 (ATP-dependent RNA helicase): null, competitive growth, increased sensitivity observed by fitness profiling of the pooled systematic deletion collection; lo PMID:33468481
- MSS2 (Mss2p): null, competitive growth, increased sensitivity observed by fitness profiling of the pooled systematic deletion collection; lo PMID:33468481
- MST1 (threonine--tRNA ligase MST1): null, competitive growth, increased sensitivity observed by fitness profiling of the pooled systematic deletion collection; lo PMID:33468481
- MSW1 (tryptophan--tRNA ligase MSW1): null, competitive growth, increased sensitivity observed by fitness profiling of the pooled systematic deletion collection; lo PMID:33468481
- MTF2 (Mtf2p): null, competitive growth, increased sensitivity observed by fitness profiling of the pooled systematic deletion collection; lo PMID:33468481
- OCT1 (metalloendopeptidase): null, competitive growth, increased sensitivity observed by fitness profiling of the pooled systematic deletion collection; lo PMID:33468481
- OPI1 (transcriptional regulator OPI1): null, competitive growth, increased sensitivity observed by fitness profiling of the pooled systematic deletion collection; lo PMID:33468481
- OXA1 (membrane insertase OXA1): null, competitive growth, increased sensitivity observed by fitness profiling of the pooled systematic deletion collection; lo PMID:33468481
- PDA1 (pyruvate dehydrogenase (acetyl-transferring) subunit E1 alpha): null, competitive growth, increased sensitivity observed by fitness profiling of the pooled systematic deletion collection; lo PMID:33468481
- PDB1 (pyruvate dehydrogenase (acetyl-transferring) subunit E1 beta): null, competitive growth, increased sensitivity observed by fitness profiling of the pooled systematic deletion collection; lo PMID:33468481
- PDR5 (ATP-binding cassette multidrug transporter PDR5): null, competitive growth, increased sensitivity observed by fitness profiling of the pooled systematic deletion collection; lo PMID:33468481
- PET111 (Pet111p): null, competitive growth, increased sensitivity observed by fitness profiling of the pooled systematic deletion collection; lo PMID:33468481
- PET112 (glutamyl-tRNA(Gln) amidotransferase subunit PET112): null, competitive growth, increased sensitivity observed by fitness profiling of the pooled systematic deletion collection; lo PMID:33468481
- PET123 (mitochondrial 37S ribosomal protein mS26 PET123): null, competitive growth, increased sensitivity observed by fitness profiling of the pooled systematic deletion collection; lo PMID:33468481
- PEX6 (AAA family ATPase peroxin 6): null, competitive growth, increased sensitivity observed by fitness profiling of the pooled systematic deletion collection; lo PMID:33468481
- PIM1 (ATP-dependent Lon protease PIM1): null, competitive growth, increased sensitivity observed by fitness profiling of the pooled systematic deletion collection; lo PMID:33468481
- PKH2 (serine/threonine protein kinase PKH2): null, competitive growth, increased sensitivity observed by fitness profiling of the pooled systematic deletion collection; lo PMID:33468481
- PLB1 (lysophospholipase): null, homozygous diploid, 9h exposure PMID:37391155
- PPT2 (holo-): null, competitive growth, increased sensitivity observed by fitness profiling of the pooled systematic deletion collection; lo PMID:33468481
- PUN1 (Pun1p): null, competitive growth, increased sensitivity observed by fitness profiling of the pooled systematic deletion collection; lo PMID:33468481
- QRI5 (mitochondrial 37S ribosomal protein mS38 QRI5): null, competitive growth, increased sensitivity observed by fitness profiling of the pooled systematic deletion collection; lo PMID:33468481
- RGP1 (Rgp1p): null, competitive growth, increased sensitivity observed by fitness profiling of the pooled systematic deletion collection; lo PMID:33468481
- RIC1 (Ric1p): null, competitive growth, increased sensitivity observed by fitness profiling of the pooled systematic deletion collection; lo PMID:33468481
- RPO41 (DNA-directed RNA polymerase): null, competitive growth, increased sensitivity observed by fitness profiling of the pooled systematic deletion collection; lo PMID:33468481
- RRG8 (Rrg8p): null, competitive growth, increased sensitivity observed by fitness profiling of the pooled systematic deletion collection; lo PMID:33468481
- RRG9 (mitochondrial ribosome assembly protein RRG9): null, competitive growth, increased sensitivity observed by fitness profiling of the pooled systematic deletion collection; lo PMID:33468481
- RSM18 (mitochondrial 37S ribosomal protein bS18m RSM18): null, competitive growth, increased sensitivity observed by fitness profiling of the pooled systematic deletion collection; lo PMID:33468481
- RSM23 (mitochondrial 37S ribosomal protein mS29 RSM23): null, competitive growth, increased sensitivity observed by fitness profiling of the pooled systematic deletion collection; lo PMID:33468481
- RSM27 (mitochondrial 37S ribosomal protein mS33 RSM27): null, competitive growth, increased sensitivity observed by fitness profiling of the pooled systematic deletion collection; lo PMID:33468481
- RXT2 (Rxt2p): null, competitive growth, increased sensitivity observed by fitness profiling of the pooled systematic deletion collection; lo PMID:33468481
- SAP30 (Sap30p): null, competitive growth, increased sensitivity observed by fitness profiling of the pooled systematic deletion collection; lo PMID:33468481
- SEC66 (Sec63 complex subunit SEC66): null, homozygous diploid, systematic mutation set PMID:24360837
- SHU2 (Shu2p): null, competitive growth, increased sensitivity observed by fitness profiling of the pooled systematic deletion collection; lo PMID:33468481
- SLS1 (Sls1p): null, competitive growth, increased sensitivity observed by fitness profiling of the pooled systematic deletion collection; lo PMID:33468481
- SOV1 (Sov1p): null, competitive growth, increased sensitivity observed by fitness profiling of the pooled systematic deletion collection; lo PMID:33468481
- SSA4 (Hsp70 family chaperone SSA4): null, competitive growth, increased sensitivity observed by fitness profiling of the pooled systematic deletion collection; lo PMID:33468481
- SWS2 (mitochondrial 37S ribosomal protein uS13m SWS2): null, competitive growth, increased sensitivity observed by fitness profiling of the pooled systematic deletion collection; lo PMID:33468481
- TVP18 (Tvp18p): null, competitive growth, increased sensitivity observed by fitness profiling of the pooled systematic deletion collection; lo PMID:33468481
- VPS52 (Vps52p): null, competitive growth, increased sensitivity observed by fitness profiling of the pooled systematic deletion collection; lo PMID:33468481
- VPS61 (Dubious open reading frame; unlikely to encode a functional protein, based on available experimental and comparative sequence data; not conserved in closely related Saccharomyces species; 4% of ORF overlaps the verified gene RGP1; deletion causes a vacuolar protein sorting defect): null, competitive growth, increased sensitivity observed by fitness profiling of the pooled systematic deletion collection; lo PMID:33468481
- VPS63 (Vps63p): null, competitive growth, increased sensitivity observed by fitness profiling of the pooled systematic deletion collection; lo PMID:33468481
- VRP1 (Vrp1p): null, competitive growth, increased sensitivity observed by fitness profiling of the pooled systematic deletion collection; lo PMID:33468481
- YBL012C: null, competitive growth, increased sensitivity observed by fitness profiling of the pooled systematic deletion collection; lo PMID:33468481
- YBL044W (uncharacterized protein): null, competitive growth, increased sensitivity observed by fitness profiling of the pooled systematic deletion collection; lo PMID:33468481
- YDL057W (uncharacterized protein): null, competitive growth, increased sensitivity observed by fitness profiling of the pooled systematic deletion collection; lo PMID:33468481
- YGP1 (Ygp1p): null, competitive growth, increased sensitivity observed by fitness profiling of the pooled systematic deletion collection; lo PMID:33468481
- YGR219W: null, competitive growth, increased sensitivity observed by fitness profiling of the pooled systematic deletion collection; lo PMID:33468481
- YMR084W (putative glutamine--fructose-6-phosphate transaminase): null, competitive growth, increased sensitivity observed by fitness profiling of the pooled systematic deletion collection; lo PMID:33468481
- YNL184C (uncharacterized protein): null, heterozygous diploid, systematic mutation set PMID:24360837; null, competitive growth, increased sensitivity observed by fitness profiling of the pooled systematic deletion collection; lo PMID:33468481
- YPT6 (Rab family GTPase YPT6): null, competitive growth, increased sensitivity observed by fitness profiling of the pooled systematic deletion collection; lo PMID:33468481
- YSC83 (Ysc83p): null, heterozygous diploid, systematic mutation set PMID:24360837
- YSP2 (Ysp2p): null, homozygous diploid, systematic mutation set PMID:24360837
- YTA12 (m-AAA protease subunit YTA12): null, competitive growth, increased sensitivity observed by fitness profiling of the pooled systematic deletion collection; lo PMID:33468481

Phenotype: resistance to chemicals: decreased (triclosan)
Parent terms: is a resistance to chemicals: decreased
